olfactory gland
Mus musculus, Alliance of Genome Resources curated wild-type expression

Identifier: EMAPA:35613
Parent terms: is a nasal gland; part of olfactory segment of nasal mucosa
Aspect: anatomical structure

Genes expressed here (13):
- Dmbx1 (diencephalon/mesencephalon homeobox 1): (TS28, RNA in situ) PMID:27243442
- Gnrh1 (gonadotropin releasing hormone 1): (TS26, RNA in situ) PMID:7771642
- Homer1 (homer scaffolding protein 1): (TS27, immunohistochemistry) PMID:32070057
- Homer2 (homer scaffolding protein 2): (TS27, immunohistochemistry) PMID:32070057
- Homer3 (homer scaffolding protein 3): (TS27, immunohistochemistry) PMID:32070057
- Krt18 (keratin 18): (TS26, immunohistochemistry) PMID:21302255
- Met (met proto-oncogene, receptor tyrosine kinase): (TS26, RNA in situ) PMID:8408200
- Msx2 (msh homeobox 2): (TS28, RNA in situ) PMID:27243442
- Rgs5 (regulator of G-protein signaling 5): (TS28, RNA in situ) PMID:27243442
- Six1 (sine oculis-related homeobox 1): (TS28, immunohistochemistry) PMID:21302255
- Sod1 (superoxide dismutase 1, soluble): (TS25, immunohistochemistry) PMID:18716442
- Sox10 (SRY (sex determining region Y)-box 10): (TS27, immunohistochemistry) PMID:23862023; (TS25, RNA in situ) PMID:23862023
- Tbx22 (T-box 22): (TS25, RNA in situ) PMID:12374769
